S-adenosyl-L-methionine:8-amino-7-oxononanoate transaminase activity
Arabidopsis thaliana, Gene Ontology annotations

Catalysis of the reaction: (8S)-8-amino-7-oxononanoate + S-adenosyl-L-methionine = S-adenosyl-4-methylsulfanyl-2-oxobutanoate + (7R,8S)-7,8-diammoniononanoate.

Identifier: GO:0004015
Synonyms: adenosyl methionine-8-amino-7-oxononanoate transaminase activity; adenosylmethionine-8-amino-7-oxononanoate aminotransferase activity; adenosylmethionine-8-amino-7-oxononanoate transaminase activity
Parent terms: is a transaminase activity
Aspect: molecular function
Evidence codes: IBA biological aspect of ancestor; IDA direct assay; IEA electronic annotation

Genes annotated directly (2):
- BIO1 (adenosylmethionine-8-amino-7-oxononanoate transaminase): enables, IDA PMID:22547782; IEA; IBA
- POP2 (Pyridoxal phosphate (PLP)-dependent transferases superfamily protein): enables, IBA
